HOXC9 (homeobox C9)
Homo sapiens, ChEA3 tissue library, retina

Content: genes co-expressed with the factor in samples of this tissue

Co-expressed genes (300):
SFTPA2 SFTPA1 AL356585.1 AL356585.2 CITED4 HOXD9 HOXD11 EIF3FP1 CRIP1 FERMT1 CYBA CTD-2522E6.4 SFN PLEK2 LAMB3 SLC16A5 CD70 RP11-429A20.2 RP11-686G8.1 PSORS1C2 EREG RPS6KA1 CEP72 VWDE NOTUM
GNL3L WNT7B HTATIP2 KLRC3 ZNF587P1 GPRC5D HOXD10 RP11-343C2.10 RP11-164H5.1 BIRC3 RP11-1029M24.4 H2AB3 HSD17B10 AL589743.1 NSUN2 ARHGAP45 ASLP1 ABCC3 RPL31P58 MTG2 NDUFA9P1 PDZK1IP1 GCNT7 ANXA2R AC012314.19
HOXD8 ARHGEF16 HAVCR1 TYMP RBPMSLP AC013444.1 ADGRG6 CCNJP2 ASIP ACTL11P TIMD4 SLCO4A1 HIGD1AP6 KLRC2 AKR1B1 CARMIL1 IRAK2 ARHGEF34P SECTM1 AC007919.19 NPNT TNFAIP2 TARS1 FRMD8 EFNA1
DUXAP9 HNF1B TNFRSF10A PAX2 TINAGL1 PAX8 COX6B1P3 RP11-391L3.5 CGAS SHH CLDN1 KLHDC4 GAPDHP39 TNFSF18 NFU1P2 LRP5L FDX1P1 RAB3D C19orf33 CCL20 OTULIN RP11-182I10.1 DUXAP8 DRC10 MOCOS
RP11-3K24.2 CXCL2 RHOF IL27RA MRPL42P6 CDC42P1 FGFR4 ICAM1 HORMAD1 HMGB2P1 NUP155 AC013410.1 RAPGEF3 SLC48A1 COX6CP1 SERBP1P4 RP13-492C18.2 U51561.1 IER3 CD40 IL17C BAIAP2L1 NCOA3 AADACL2 LBX2
AIMP1P2 TNF RP11-758B24.1 RP1-168P16.3 NFS1 RP11-11M20.2 RPS5P2 YBX1P8 CXCL1 AC002075.3 HELZ2 C1QTNF8 RELB FGL1 RP5-1049G16.4 ARHGEF5 RP11-129B9.2 DFFA LY6K RP6-191P20.3 AC013467.1 ITGB3 H2AZP6 SPATC1 RP11-365D23.4
NDUFA3P1 RPL36AP33 RPS3P2 RP11-467P22.5 OSMR ACP4 MYEOV RP11-231N9.1 ICE1 CATSPERZ WDR70 NPR1 CTD-2165H16.3 RP11-1029F8.1 BARHL1 PGAM1P11 CH507-9B2.1 MFSD1P1 EIF5P2 CDCP1 PLAU BLACE OR2A7 RPL23AP2 COXFA4L3
FAM133CP KLRC4 ARRB1 BTF3P6 NEURL3 CTA-313A17.2 RP11-191L9.5 LAT2 RP11-709A23.2 FGD6 RP11-356I18.1 SERPIND1 RP1-308E4.1 P2RX5 HSPE1P26 HOXC10 RARRES2P6 ARHGEF35 PRTN3 CPSF1P1 TRIM7 TRAF2 RBM22P3 ATP6V0E1P1 GART
CAPG EBP MYBL2 ADAT1 MTMR12 TOP1MT HAS3 MST1R CTC-479C5.11 RP13-492C18.1 RP11-161H23.10 ERBB3 MYO19 NF1P2 UGT2B7 IL6 RP11-383F6.1 GDF15 RPL8 FLNB CBS RP11-1021N1.1 CLIP2 RP11-687F6.4 TCL1B
RPL23AP70 GRB7 USP31 SYT12 TGFA RP11-312P21.2 DNAJB6 RP11-182I10.2 AK3P5 H2BC7 RP11-314N13.10 EGFR PLP2 RP11-87N3.6 RP5-1041C10.3 FDPSP7 PDHA1P1 PPEF2 SAMD11P1 RP11-423E7.1 KLRC4-KLRK1 NUP210 LRRN4 ZC3H12A CARS1P2
DENND3 RP11-274J7.3 NLRP3P1 PRKAG2 HMSD RP11-75A9.3 TEX13B RP4-620E11.4 GOLPH3 ZFP64 SF3B3 MTND1P32 RP11-613E4.5 NUGGC RAB19 RP11-812I20.2 AKIRIN1P2 MOB3C ME2P1 RP11-403I13.10 HOXB7 NFKBIA KIAA0930 RP11-55J15.2 PSMD10P1
RP11-451F14.1 POU5F1P5 AQP7P1 NDUFB10P2 SBNO2 GALNS RPL7P57 CCT5 RGS17P1 HOXA9 CD37 FP325331.1 RP5-1174J21.2 TCF19 PRSS22 RBM17P2 ARHGAP8 HIGD1AP16 SPATA32 CT45A3 BRD9 AC013410.2 PISD AC016549.1 TP53TG5
